Hereditary Pyropoikilocytosis
Homo sapiens, Harmonizome dataset DisGeNET Gene-Disease Associations

Link: https://www.disgenet.org/browser/0/1/0/C0520739
Set type: disease
Association: gene-disease associations curated from genetic association studies
Measurement: genetic association by data aggregation from genome-wide association and other genetic association studies

Genes (44):
PRRX1, BEST1, PDXP, KRAS, PDLIM3, PANX1, COL1A1, SLPI, PRDX5, SOX9, COL1A2, SFRP1, PRDX1, APC, ENPP1, TUBGCP3, CCL27, EPB41, NAT10, SCGB3A1, ATRNL1, CACNA1S, CDX2, OTUD4, PTHLH,
ALPP, SPTA1, TLR2, GATA4, BRAF, PLP1, EGFR, ASRGL1, HES1, SPTB, MAPK3, SOST, MLH1, CDKN2A, SYNE1, SOX17, DMD, SCN4A, ALPL
